Organism: Canis lupus familiaris
Source: Gene Ontology annotations
Aspect: biological process
Evidence codes: IEA electronic annotation

Genes annotated directly (3):
- DCAF13 (DDB1 and CUL4 associated factor 13): involved in, IEA
- METTL23 (methyltransferase like 23): involved in, IEA
- DDB1 (damage specific DNA binding protein 1): involved in, IEA

Further genes annotated to more specific terms (6):
A0A8I3NWU9, DPPA3, STPG1, STPG4, TET3, ZNF445

GO term: epigenetic programming in the zygotic pronuclei
The global programming of epigenetic modifications in the zygote following fertilization. The paternal genome undergoes active DNA demethylation before the first cell division, while the adjacent maternal genome is protected from this process.
Identifier: GO:0044725
Synonyms: chromatin reprogramming in the zygote
Parent terms: is a epigenetic programming of gene expression
Child terms with annotated genes: epigenetic programing of female pronucleus (3); epigenetic programing of male pronucleus (3)
